Pathway: nicotinate riboside salvage pathway I
Species: Saccharomyces cerevisiae
Database: YeastCyc, ConsensusPathDB

Genes (1):
NRK1
